# neurological system process involved in regulation of systemic arterial blood pressure

Organism: Homo sapiens
Source: Harmonizome dataset GO Biological Process Annotations
Set type: biological process
Association: gene-biological process associations from curated gene annotations
Measurement: association by literature curation

The regulation of blood pressure mediated by detection of stimuli and a neurological response. (Gene Ontology, GO_0001976)

Genes (7):
AGTR2, ASIC2, DRD2, MECP2, NAV2, RPS6KA2, TNNI3

Link: http://amigo.geneontology.org/amigo/term/GO:0001976
